# Oligodendrocyte progenitor cell, Cerebellum, Medulloblastoma

Organism: Mus musculus
Source: CellMarker 2.0
Tissue: Cerebellum
Condition: Medulloblastoma

Marker genes (3):
- Ascl1 (achaete-scute family bHLH transcription factor 1): experiment (PMID 31474569)
- PDGFRα: experiment (PMID 31474569)
- Sox10 (SRY (sex determining region Y)-box 10): experiment (PMID 31474569)

Cell Ontology: CL:0002453
Papers: Single-cell Transcriptomics in Medulloblastoma Reveals Tumor-Initiating Progenitors and Oncogenic Cascades during Tumorigenesis and Relapse. Cancer cell 2019 (PMID 31474569)
